GO term: protein-N-terminal amino-acid acetyltransferase activity
Species: Macaca mulatta
Database: Gene Ontology annotations
Description: Catalysis of the reaction: acetyl-CoA + an N-terminal L-alpha-aminoacyl-[protein] = CoA + H+ + N-terminal Nalpha-acetyl-L-alpha-aminoacyl-[protein].
Identifier: GO:0004596
Synonyms: acetyl-CoA:peptide alpha-N-acetyltransferase activity; acetyl-CoA:peptide nalpha-acetyltransferase activity; nalpha-acetyltransferase activity; peptide alpha-N-acetyltransferase activity; protein N-terminal acetyltransferase activity
Parent terms: is a protein N-acetyltransferase activity
Child terms with annotated genes: protein N-terminal-methionine acetyltransferase activity (4); tubulin N-terminal-methionine acetyltransferase activity (1); protein N-terminal-serine acetyltransferase activity (1)
Aspect: molecular function
Evidence codes: IBA biological aspect of ancestor; IEA electronic annotation

Genes annotated directly (7):
- NAA10 (N-alpha-acetyltransferase 10, NatA catalytic subunit): enables, IEA; IBA | contributes to, IEA
- NAA11 (N-alpha-acetyltransferase 11, NatA catalytic subunit): enables, IBA; IEA
- NAA20 (N-alpha-acetyltransferase 20, NatB catalytic subunit): enables, IBA
- NAA30 (N-alpha-acetyltransferase 30, NatC catalytic subunit): enables, IBA; IEA
- NAA50 (N-alpha-acetyltransferase 50, NatE catalytic subunit): enables, IEA
- NAA60 (N-alpha-acetyltransferase 60, NatF catalytic subunit): enables, IEA; IBA
- NAA80 (N-alpha-acetyltransferase 80, NatH catalytic subunit): enables, IBA; IEA

Further genes annotated to more specific terms (2):
NAA40, NAT9
